Organism: Drosophila melanogaster
Source: FlyBase phenotype annotations (phenotypic class, or the anatomical structure affected)

Genes whose perturbation gives this phenotype (3):
- SA2 (Stromalin 2): SA2<Z3-2138> PMID:16286005; SA2<Z3-0317> PMID:16286005
- Myb (Myb oncogene-like): Myb<MH107> PMID:12032301
- mod(mdg4) (modifier of mdg4): mod(mdg4)<Z3-5578> PMID:16286005; mod(mdg4)<Z3-3298> PMID:16286005

Phenotype: G2 phase
